# schwannomatosis

Organism: Homo sapiens
Source: Rat Genome Database disease ontology annotations
Evidence codes: EXP inferred from experiment; IAGP association of genotype and phenotype

A RASopathy characterized by the development of schwannomas or hybrid nerve sheath tumors.

Genes annotated directly (2):
- LZTR1 (leucine zipper like post translational regulator 1): EXP from CTD PMID:24362817; IAGP from ClinVar; IAGP from ClinVar PMID:16199547; 6 more
- SMARCB1 (SWI/SNF related BAF chromatin remodeling complex subunit B1): EXP from CTD PMID:24362817; IAGP PMID:22038540; IAGP from ClinVar PMID:25741868; 2 more

Further genes annotated to more specific terms (4):
LRSAM1, NF2, SMARCE1, VEGFA

Identifier: DOID:3204
Synonyms: congenital cutaneous neurilemmomatosis; neurilemmomatosis; neurinomatosis; SWN
Parent terms: is a RASopathy; is a neurilemmoma; is a neurofibromatosis
Child terms with annotated genes: schwannomatosis 1 (3); schwannomatosis 2 (2); vestibular schwannomatosis (3)
